# BRIVARACETAM

Organism: Homo sapiens
Source: Probes & Drugs

Targets (15):
- SCN10A (sodium voltage-gated channel alpha subunit 10): inhibitor
- SCN11A (sodium voltage-gated channel alpha subunit 11): inhibitor
- SCN1A (sodium voltage-gated channel alpha subunit 1): inhibitor
- SCN1B (sodium voltage-gated channel beta subunit 1): inhibitor
- SCN2A (sodium voltage-gated channel alpha subunit 2): inhibitor
- SCN2B (sodium voltage-gated channel beta subunit 2): inhibitor
- SCN3A (sodium voltage-gated channel alpha subunit 3): inhibitor
- SCN3B (sodium voltage-gated channel beta subunit 3): inhibitor
- SCN4A (sodium voltage-gated channel alpha subunit 4): inhibitor
- SCN4B (sodium voltage-gated channel beta subunit 4): inhibitor
- SCN5A (sodium voltage-gated channel alpha subunit 5): inhibitor
- SCN7A (sodium voltage-gated channel alpha subunit 7): inhibitor
- SCN8A (sodium voltage-gated channel alpha subunit 8): inhibitor
- SCN9A (sodium voltage-gated channel alpha subunit 9): inhibitor
- SV2A (synaptic vesicle glycoprotein 2A): inhibitor, modulator; biochemical pActivity 7.1; cellular pActivity 6.82; drug target
